Organism: Canis lupus familiaris
Source: Gene Ontology annotations
Aspect: biological process
Evidence codes: IBA biological aspect of ancestor; IEA electronic annotation

Genes annotated directly: involved in, IBA; IEA (4):
GK2, APOBR, APOC1, GK5

Genes annotated directly: involved in, IEA (4):
- LPL (lipoprotein lipase)
- APOE (apolipoprotein E)
- APOA5 (apolipoprotein A5)
- GK (glycerol kinase)

Further genes annotated to more specific terms (26):
- PNLIPRP3 (pancreatic lipase related protein 3)
- LPIN1 (lipin 1)
- AGMO (alkylglycerol monooxygenase)
- GNPAT (glyceronephosphate O-acyltransferase)
- PNPLA5 (patatin like phospholipase domain containing 5)
- MOGAT2 (monoacylglycerol O-acyltransferase 2)
- LPIN2 (lipin 2)
- DGAT2 (diacylglycerol O-acyltransferase 2)
- PNPLA3 (patatin like phospholipase domain containing 3)
- LIPG (lipase G, endothelial type)
- LIPE (lipase E, hormone sensitive type)
- GPAT2 (glycerol-3-phosphate acyltransferase 2, mitochondrial)
- LIPC (lipase C, hepatic type)
- MOGAT3 (monoacylglycerol O-acyltransferase 3)
- DGAT1 (diacylglycerol O-acyltransferase 1)
- PNPLA4 (patatin like phospholipase domain containing 4)
- GPAT3 (glycerol-3-phosphate acyltransferase 3)
- APOB (apolipoprotein B)
- GPAT4 (glycerol-3-phosphate acyltransferase 4)
- GPAM (glycerol-3-phosphate acyltransferase, mitochondrial)
- PNPLA1 (patatin like phospholipase domain containing 1)
- AGPAT2 (1-acylglycerol-3-phosphate O-acyltransferase 2)
- LPIN3 (lipin 3)
- MOGAT1 (monoacylglycerol O-acyltransferase 1)
- APOC3 (apolipoprotein C3)
- PNPLA2 (patatin like phospholipase domain containing 2)

GO term: triglyceride metabolic process
The chemical reactions and pathways involving triglyceride, any triester of glycerol. The three fatty acid residues may all be the same or differ in any permutation. Triglycerides are important components of plant oils, animal fats and animal plasma lipoproteins.
Identifier: GO:0006641
Synonyms: triacylglycerol metabolic process; triacylglycerol metabolism; triglyceride metabolism
Parent terms: is a acylglycerol metabolic process
Child terms with annotated genes: triglyceride mobilization (1); triglyceride biosynthetic process (16); triglyceride catabolic process (12); triglyceride acyl-chain remodeling (1)
